Organism: Pseudomonas aeruginosa PAO1
Source: Gene Ontology annotations
Aspect: molecular function
Evidence codes: IBA biological aspect of ancestor; IEA electronic annotation

Genes annotated directly (2):
- lipB (lipoate-protein ligase B): enables, IEA; IBA
- PA4286 (hypothetical protein): enables, IBA

GO term: lipoyl(octanoyl) transferase activity
Catalysis of the reaction: L-lysyl-[protein] + octanoyl-[ACP] = H+ + holo-[ACP] + N6-octanoyl-L-lysyl-[protein].
Identifier: GO:0033819
Synonyms: lipoate/octanoate transferase activity; lipoyl (octanoyl)-acyl carrier protein:protein transferase activity; lipoyl (octanoyl)-acyl-carrier-protein-protein N-lipoyltransferase activity; octanoyl-acyl carrier protein-protein N-octanoyltransferase activity; octanoyl-acyl-carrier-protein-protein N-octanoyltransferase activity; octanoyl-acyl-carrier-protein:protein N-octanoyltransferase activity
Parent terms: is a acyltransferase activity, transferring groups other than amino-acyl groups; is a catalytic activity, acting on a protein
